Compound: FAMOTIDINE
Species: Homo sapiens
Database: Probes & Drugs

Targets (24):
- BLM (BLM RecQ like helicase): biochemical pActivity 8.8
- CA1 (carbonic anhydrase 1): biochemical pActivity 6.04
- CA12 (carbonic anhydrase 12): biochemical pActivity 7.34
- CA13 (carbonic anhydrase 13): biochemical pActivity 6.77
- CA14 (carbonic anhydrase 14): biochemical pActivity 6.17
- CA2 (carbonic anhydrase 2): biochemical pActivity 7.24
- CA4 (carbonic anhydrase 4): biochemical pActivity 6.03
- CA5A (carbonic anhydrase 5A): biochemical pActivity 5.84
- CA5B (carbonic anhydrase 5B): biochemical pActivity 5.27
- CA6 (carbonic anhydrase 6): biochemical pActivity 7.01
- CA7 (carbonic anhydrase 7): biochemical pActivity 8.52
- CA9 (carbonic anhydrase 9): biochemical pActivity 6.9
- FFP: biochemical pActivity 4.15
- HRH2 (histamine receptor H2): antagonist; biochemical pActivity 8.2; cellular pActivity 7.38; drug target
- LMNA (lamin A/C): biochemical pActivity 6.55
- MAOA (monoamine oxidase A): biochemical pActivity 5.09
- PMP22 (peripheral myelin protein 22): biochemical pActivity 4.02
- POU5F1 (POU class 5 homeobox 1): biochemical pActivity 4.17
- SLC22A2 (solute carrier family 22 member 2): cellular pActivity 4.44
- SLC22A3 (solute carrier family 22 member 3): cellular pActivity 4.97
- SLC47A1 (solute carrier family 47 member 1): cellular pActivity 6.12
- SLC47A2 (solute carrier family 47 member 2): cellular pActivity 4.44
- TAS2R31 (taste 2 receptor member 31): agonist
- TSHR (thyroid stimulating hormone receptor): biochemical pActivity 4.5
